microRNA set: regulation of protein catabolic process at postsynapse, modulating synaptic transmission (GO:0099576)
Species: Mus musculus
Database: miEAA, GO Annotations indirect mature

microRNAs (15):
mmu-miR-324-3p mmu-miR-181a-5p mmu-miR-129-1-3p mmu-miR-24-3p mmu-miR-124-3p mmu-miR-190a-5p mmu-miR-129-2-3p mmu-miR-124-5p mmu-miR-149-5p mmu-miR-541-5p mmu-miR-9-5p mmu-miR-3085-3p mmu-miR-3064-5p mmu-miR-7b-5p mmu-miR-1896
